Organism: Homo sapiens
Source: Harmonizome dataset TISSUES Text-mining Tissue Protein Expression Evidence Scores
Set type: tissue
Association: protein-tissue associations from automated text-mining of biomedical literature
Measurement: association by text-mining

Genes (74):
- MANBA (mannosidase beta)
- WFDC5 (WAP four-disulfide core domain 5)
- WFDC12 (WAP four-disulfide core domain 12)
- GUSB (glucuronidase beta)
- MGARP (mitochondria localized glutamic acid rich protein)
- XPOT (exportin for tRNA)
- NUAK2 (NUAK family kinase 2)
- ABI3 (ABI family member 3)
- SNRK (SNF related kinase)
- XPO5 (exportin 5)
- CAT (catalase)
- CCNK (cyclin K)
- IL13RA1 (interleukin 13 receptor subunit alpha 1)
- KLK15 (kallikrein related peptidase 15)
- DGAT2L6 (diacylglycerol O-acyltransferase 2 like 6)
- SOD2 (superoxide dismutase 2)
- PRODH (proline dehydrogenase 1)
- MGAM (maltase-glucoamylase)
- MT-ATP8 (mitochondrially encoded ATP synthase 8)
- AXIN2 (axin 2)
- INVS (inversin)
- TPI1 (triosephosphate isomerase 1)
- MPI (mannose phosphate isomerase)
- STAP2 (signal transducing adaptor family member 2)
- GSR (glutathione-disulfide reductase)
- PCCA (propionyl-CoA carboxylase subunit alpha)
- GIPC1 (GIPC PDZ domain containing family member 1)
- DNAH8 (dynein axonemal heavy chain 8)
- GADD45G (growth arrest and DNA damage inducible gamma)
- HMGB2 (high mobility group box 2)
- PINX1 (PIN2 (TERF1) interacting telomerase inhibitor 1)
- NADK (NAD kinase)
- ACO1 (aconitase 1)
- LGMN (legumain)
- SAMHD1 (SAM and HD domain containing deoxynucleoside triphosphate triphosphohydrolase 1)
- UNK (unk zinc finger)
- MNX1 (motor neuron and pancreas homeobox 1)
- DPP4 (dipeptidyl peptidase 4)
- GLUL (glutamate-ammonia ligase)
- SLK (STE20 like kinase)
- ACSL1 (acyl-CoA synthetase long chain family member 1)
- CRYGD (crystallin gamma D)
- RFX1 (regulatory factor X1)
- ADH1A (alcohol dehydrogenase 1A (class I), alpha polypeptide)
- TERF1 (telomeric repeat binding factor 1)
- MLXIPL (MLX interacting protein like)
- DECR1 (2,4-dienoyl-CoA reductase 1)
- CD226 (CD226 molecule)
- ATN1 (atrophin 1)
- CST4 (cystatin S)
- TEF (TEF transcription factor, PAR bZIP family member)
- CD99 (CD99 molecule (Xg blood group))
- HMGA1 (high mobility group AT-hook 1)
- OPRL1 (opioid related nociceptin receptor 1)
- HES5 (hes family bHLH transcription factor 5)
- LAX1 (lymphocyte transmembrane adaptor 1)
- CAMK2B (calcium/calmodulin dependent protein kinase II beta)
- NDUFAB1 (NADH:ubiquinone oxidoreductase subunit AB1)
- PCK2 (phosphoenolpyruvate carboxykinase 2, mitochondrial)
- FTL (ferritin light chain)
- FTH1 (ferritin heavy chain 1)
- GLA (galactosidase alpha)
- SCN2A (sodium voltage-gated channel alpha subunit 2)
- LATS1 (large tumor suppressor kinase 1)
- XDH (xanthine dehydrogenase)
- CALM3 (calmodulin 3)
- CALM2 (calmodulin 2)
- CALM1 (calmodulin 1)
- ADSL (adenylosuccinate lyase)
- TRPC3 (transient receptor potential cation channel subfamily C member 3)
- HPSE (heparanase)
- GNAS (GNAS complex locus)
- GDF5 (growth differentiation factor 5)
- OLR1 (oxidized low density lipoprotein receptor 1)

Gene set: radicle
The lower part of the axis of a plant embryo or seedling. (BRENDA Tissue and Enzyme Source Ontology, BTO_0001152)
